Transcription factor: TFE3 (transcription factor binding to IGHM enhancer 3)
Species: Homo sapiens
Database: ChEA3 tissue library, colon
Content: genes co-expressed with the factor in samples of this tissue

Co-expressed genes (300):
EMP3, EHD1, TSC22D4, IFITM2, SHKBP1, MGAT1, SHISA5, TAGLN2, UBAP1, SBNO2, GMIP, MSRB1, CCND3, PPP1R18, TRPV2, CMTM3, CCDC97, IFITM3, NECAP2, FERMT3, NRROS, TNFRSF1A, NINJ1, MED25, FES,
RNASEK, ZYX, TECPR1, CEACAM21, WDR45, MRTFA, SLC10A3, DOK3, GMFG, NCF4, UNC13D, ELL, PML, SMAP2, RARA, LY96, RHOG, ANXA6, ARID5A, GLIPR2, GRB2, LRCH4, CNPY4, PRAF2, CEBPB,
TMEM204, SYVN1, TRAPPC1, CLEC2B, SERPINH1, RANGRF, STX11, DOK1, TWF2, ATP6V0E1, CIMAP1B, MED15, DRAP1, LYL1, NAPA, SPOCK2, ALOX5AP, SPI1, IRF9, TNFAIP2, SLC39A13, BACC1, DEDD2, DLGAP4, RASSF5,
CHST11, GPR137, BASP1, LIMD2, CCM2, PLEKHO2, MED22, USF1, PCED1B, CORO7, TIPE2, WAS, NPL, IFFO1, CNN2, ARHGAP25, LBH, USB1, TRIB2, LST1, COTL1, SELPLG, POU2F2, INPP5K, TLE3,
THEMIS2, SLA, RGS14, CCR1, ARAP1, HDAC7, ITGB2, CRTC2, CAPZB, CSF1, SZRD1, ALOX5, BID, RGS19, SNX20, SH2D3C, CYTIP, CSF2RB, TBCB, NLRP1, RAB24, FKBP15, TREML2, ARAF, RASA3,
ADIPOR1, UBE2L6, ZBTB4, MAN2B1, MCRIP1, VAMP1, DOK2, TGFB1, MYADM, ARHGAP1, MSL3, CALHM2, FXYD5, TNFRSF1B, CSGALNACT2, R3HDM4, PDLIM4, CLEC4A, CYTH1, GIMAP4, CD14, MSN, XXBAC-BPG246D15.9, SLC31A2, IFITM1,
CPSF7, ACKR3, PSMB9, CD300A, EGLN2, CASP4, STRADA, TOLLIP, PACS1, UBE2D1, UBASH3A, ADGRE5, BATF, TSPAN9, LMF2, WIPF1, GAPT, IL16, ARHGAP9, TM6SF1, IGFLR1, DCTN3, GNG10, ARRB2, FASLG,
TRABD, PLD3, CNPY3, PTPN6, NAGK, LSP1, TPP1, RIN3, ACTN1, TMEM222, SLC75A1, CLPTM1, FAM50B, CARD9, ROPN1L, HCST, IL17RA, GATA3, CEACAM3, C1R, IRF7, XRCC1, PLPPR2, ARAP3, RELA,
RNF44, PILRA, NFE2, GRAP2, CYTH4, GPSM3, RASSF2, TCIRG1, HCK, C1orf162, LKAAEAR1, MAP1S, TRGV9, URM1, TFEB, SMOX, RAB43, KCTD11, KCNAB2, GPR25, CARD16, SH2D1A, PLD4, PHF21A, NR1H2,
FCHSD1, CARD19, PARVG, STX5, TYMP, CD5, C19orf38, ARL2BP, IL4R, GPX7, RAC2, DUSP22, TMEM175, RHBDF2, SLC43A2, MBOAT7, LRRC25, FPR1, COPS6, TRAV12-2, STAT5A, CYBA, TBC1D25, ARHGDIB, LPAR2,
PTPN1, MAPK7, SNX8, ZDHHC18, DPM2, MSC, S100A11, TAF6, TRBV6-5, LILRB3, PODN, DNAJB2, FMNL1, GUK1, TMEM150A, NCF2, UBL4A, CD300C, FHOD1, ST6GALNAC4, SAMD10, RAB39B, PRR16, USP35, ZC3H3,
CCDC92, SNRPN, HCLS1, UBXN11, GOLGA7, MRC2, CD74, ABCD1, ZNF71, FUT7, APBB1IP, TNFRSF10C, RBMS1, HRH2, RNASEH2C, UBA52, TRAV9-2, SIRPB1, BLVRA, PFN1, TUSC2, CD2, OAZ1, PLEKHF1, HOXB2
